19351829-SuppTableA
Homo sapiens, Harmonizome dataset GeneSigDB Published Gene Signatures

Study: PMID:19351829
Link: http://genesigdb.org/genesigdb/signaturedetail.jsp?signatureId=19351829-SuppTableA
Set type: PubMedID
Association: gene-PubMedID associations by PubMedID of publication reporting gene signature
Measurement: association by data aggregation

Genes (298):
KCNQ5, SLC44A3, SAMHD1, KIAA1586, MIMS2, PRKCH, PCED1A, YLPM1, GTF2H2C, N4BP2L1, SRPK3, TOP2A, HIPK3, PDZD2, MTARC2, DRAM2, ZDHHC3, YPEL3, SLC7A11, IMMP2L, LDLRAP1, SDK2, LENG8, CUL5, ATP11B,
LSM6, HSPA9, HSPH1, SPCS3, AFF4, CAMSAP2, TLN1, SQLE, LRRK1, TMED5, CALCOCO1, KREMEN1, FGF12, MELTF, PIP5K1C, CIP2A, IGFBP4, DNAJA4, NRXN1, PPID, MYO7A, STIP1, TMEM126B, FLAD1, GLRX2,
COBLL1, ARSD, NETO2, FLCN, KIF19, LOXL4, ETFDH, OLFML2A, FBRSL1, IFRD1, CXCR4, NOS1, NOCT, FDFT1, MXRA5, CDK3, TXNDC17, MYO10, SOCS1, MSH4, PHETA2, HNRNPM, ARMCX4, AHSA2P, PSMB2,
MAVS, SPATA20, SPON2, KLHL29, RCHY1, ULK1, ZNF500, ATF3, KIAA1217, SESN2, DTNBP1, PAQR3, MED14, CLCN3, DHCR7, CHAC1, NEAT1, POU2AF3, LGALS1, CTH, LAMA5, COX4I2, HAGHL, OGFOD1, CYSLTR2,
PARP9, LZTS1, TMEM33, RORA, MGLL, NDUFB6, AUTS2, MRPL48, GFPT2, MLLT10, HAUS4, KLF12, RAP1GDS1, ZCCHC7, AASDHPPT, NDUFAF3, NDUFAF4, H19, TIPRL, STK35, HBE1, GUSB, CTDSP1, RHBDL3, USP34,
HMGCR, TFAP2E, MBNL2, TTC9C, CC2D1B, TOB1, TIMM10B, KANK2, GPT2, CDH6, MAGED1, CFLAR, MSMO1, PAN3, KLHDC10, CTDSP2, STEAP3, CDKN1C, DCUN1D5, PNPLA4, FBXW4, CCND2, IRF6, MVD, PSAT1,
OPRK1, BLOC1S4, RRP36, ELOVL5, SEPSECS, CARS1, VAV2, ASAH1, ATN1, RAB40C, CCNG2, ROBO1, DLAT, AP1G2, PKP4, NDRG1, VAMP4, HHAT, LRIF1, NTNG2, PPA2, TRIOBP, ATP5F1C, USP46, BTBD3,
SUSD6, SOCS2, EFHC2, USP38, VEGFC, SARS1, KCNK12, CALCOCO2, TRAPPC4, DUSP10, MAD2L1, MSANTD4, STXBP5, RBPMS, TRIP6, POLA2, COL9A3, CCP110, DUOX1, CCNA2, VWA1, FZD10, TFG, NFATC2IP, NINJ1,
ACKR3, HERPUD1, ADAMTS2, ENDOV, CSNK2A1, RALGAPA1, MAP4, GNG8, RELL2, MARS1, CNTLN, EMILIN3, SMARCA5, FDX1, HS3ST4, MED13L, SPRED1, TMEM167A, ELMOD2, KIZ, ARHGEF4, ACAT2, ASNS, RLIG1, ZNF770,
TERF2, GSDMB, CABIN1, TRUB1, NACA, ATP2B3, NF1, API5, SPOPL, RANBP9, SMTN, PITPNB, PDK2, PI4KAP2, PLEKHG4B, UBE2K, ARL9, WNT4, COX6A1, CDC73, GPD2, DEF8, CCNF, NPEPL1, AP1AR,
EED, PDS5A, PROM2, MGAT5, SLAIN2, MAPK8, HDAC6, NAV2, ETNK1, TIMM8B, FAM110A, EIF4E, PLXNB2, AIMP1, CDH22, MRPL1, AS3MT, PMEPA1, CSRP1, HMGCS1, PLA2G12A, SHD, IGIP, CELF2, DYNC2H1,
PRMT8, FGFR3, AHI1, MPPED1, RNF213, TNRC6B, ATP6V0A2, PLEKHH1, MON2, PIK3R3, TUBB6, PHKA2, TRHDE, NKAPD1, ABI3BP, LARS1, RIPOR3, SP3, ABTB1, NDUFS1, SUN1, MTMR3, MTMR2
